Gene set: cellular glucose homeostasis (GO:0001678)
Species: Caenorhabditis elegans
Database: WormEnrichr library Coexpression Predicted GO Biological Process 2018
Set type: genes predicted for the term from their co-expression with genes already linked to it

Genes (112):
- nuo-5 (NADH-ubiquinone oxidoreductase 75 kDa subunit, mitochondrial)
- kat-1 (Acetyl-CoA acetyltransferase homolog, mitochondrial)
- oatr-1 (putative ornithine aminotransferase, mitochondrial)
- T04A8.7 (1,4-alpha-glucan branching enzyme)
- aldo-1 (Fructose-bisphosphate aldolase 1)
- hpo-11 (Protein kinase domain-containing protein)
- tsg-101 (Tumor susceptibility gene 101 protein)
- Y92H12A.2 (E3 ubiquitin-protein ligase;HECT-type E3 ubiquitin transferase)
- unc-116 (Kinesin heavy chain)
- gpd-2 (Glyceraldehyde-3-phosphate dehydrogenase 2)
- asp-5 (Peptidase A1 domain-containing protein)
- aagr-1 (P-type domain-containing protein)
- cul-3 (Cullin family profile domain-containing protein;Cullin neddylation domain-containing protein;Cullin-3)
- pod-2 (acetyl-CoA carboxylase;biotin carboxylase)
- bckd-1B (2-oxoisovalerate dehydrogenase subunit beta, mitochondrial)
- clp-1 (Calpain clp-1)
- ubc-8 (UBC core domain-containing protein)
- col-42 (Nematode cuticle collagen N-terminal domain-containing protein)
- tnt-2 (Troponin T)
- nxf-1 (Nuclear RNA export factor 1)
- nep-2 (Neprilysin-2)
- cnt-1 (ANK_REP_REGION domain-containing protein;Arf-GAP with coiled-coil, ANK repeat and PH domain-containing protein 2;Truncated cnt-1)
- men-1 (Malic enzyme)
- kcc-1 (K+/Cl-Cotransporter;Solute carrier family 12 member 6)
- hpd-1 (4-hydroxyphenylpyruvate dioxygenase)
- R08F11.1 (Glycosyl-hydrolase family 116 catalytic region domain-containing protein;Non-lysosomal glucosylceramidase)
- copb-1 (Coatomer subunit beta)
- uso-1 (Uso1_p115_head domain-containing protein)
- camt-1 (Calmodulin-binding transcription activator homolog 1)
- eelo-2 (Peptidase M3A/M3B catalytic domain-containing protein)
- ncr-1 (NPC intracellular cholesterol transporter 1 homolog 1)
- klf-1 (Kruppel-like factor 1)
- unc-11 (Phosphatidylinositol-binding clathrin assembly protein unc-11)
- egl-4 (cGMP-dependent protein kinase;cGMP-dependent protein kinase egl-4)
- glna-1 (glutaminase)
- K02F3.2 (putative calcium-binding mitochondrial carrier K02F3.2)
- pgp-3 (Multidrug resistance protein pgp-3)
- mca-3 (Calcium-transporting ATPase)
- gta-1 (putative 4-aminobutyrate aminotransferase, mitochondrial)
- chc-1 (putative clathrin heavy chain 1)
- epg-3 (Ectopic P granules protein 3;Transmembrane protein 49)
- pgm-1 (phosphoglucomutase (alpha-D-glucose-1,6-bisphosphate-dependent))
- lev-11 (Levamisole resistant protein 11;Tropomyosin;Tropomyosin isoforms a/b/d/f;Tropomyosin isoforms c/e)
- mdh-1 (Malate dehydrogenase, cytoplasmic)
- pde-6 (Phosphodiesterase;putative 3',5'-cyclic phosphodiesterase pde-6)
- tub-2 (Tubby C-terminal domain-containing protein)
- pmt-1 (Phosphoethanolamine N-methyltransferase 1)
- smp-2 (Sema domain-containing protein)
- unc-27 (Troponin I 2)
- catp-7 (Cation-transporting ATPase)
- tax-6 (Serine/threonine-protein phosphatase 2B catalytic subunit)
- tpi-1 (Triosephosphate isomerase)
- prk-1 (Serine/threonine-protein kinase 1)
- glo-4 (X-linked retinitis pigmentosa GTPase regulator homolog)
- gpd-3 (Glyceraldehyde-3-phosphate dehydrogenase 3)
- bcat-1 (Branched-chain-amino-acid aminotransferase, cytosolic)
- nhx-8 (Sodium/hydrogen exchanger)
- mbl-1 (Muscleblind-like protein)
- vha-6 (V-type proton ATPase 116 kDa subunit a 3)
- copg-1 (Coatomer subunit gamma;putative coatomer subunit gamma)
- prel-3 (PRELI/MSF1 domain-containing protein)
- epg-5 (Ectopic P granules protein 5)
- Y41D4A.4 (Transmembrane 9 superfamily member)
- clp-7 (Calpain catalytic domain-containing protein)
- alh-8 (putative methylmalonate-semialdehyde/malonate-semialdehyde dehydrogenase)
- sma-10 (Leucine-rich repeats and immunoglobulin-like domains protein sma-10)
- prdh-1 (Proline dehydrogenase 1, mitochondrial)
- Y47G6A.5 (Tyrosine-protein kinase)
- cpna-1 (Copine family protein 1)
- par-1 (Serine/threonine-protein kinase par-1)
- fat-2 (Delta(12) fatty acid desaturase fat-2;Fatty acid desaturase)
- fshr-1 (G-protein coupled receptors family 1 profile domain-containing protein)
- rabx-5 (Rab5 GDP/GTP exchange factor)
- erm-1 (Moesin/ezrin/radixin homolog 1)
- kcc-2 (K+/Cl-Cotransporter)
- aagr-2 (P-type domain-containing protein)
- ace-2 (Carboxylic ester hydrolase)
- Y70G10A.3 (Solute carrier organic anion transporter family member)
- egl-8 (1-phosphatidylinositol 4,5-bisphosphate phosphodiesterase;1-phosphatidylinositol 4,5-bisphosphate phosphodiesterase beta egl-8;Phosphoinositide phospholipase C)
- gsy-1 (Glycogen)
- mlc-2 (Myosin regulatory light chain 2)
- hif-1 (Hypoxia-inducible factor 1;PAS domain-containing protein)
- nkb-1 (Sodium/potassium-transporting ATPase subunit beta-1)
- rde-12 (DEAD-box ATP-dependent RNA helicase rde-12)
- rack-1 (Small ribosomal subunit protein RACK1)
- eat-6 (Sodium/potassium-transporting ATPase subunit alpha)
- spl-1 (Sphingosine-1-phosphate lyase)
- B0303.11 (Solute carrier family 12 protein B0303.11)
- mgl-2 (G-protein coupled receptors family 3 profile domain-containing protein)
- saeg-1 (Suppressor of activated egl-4 protein 1)
- gcy-12 (Receptor-type guanylate cyclase gcy-12)
- cyp-33C9 (CYtochrome P450 family)
- dkf-2 (Serine/threonine-protein kinase dkf-2)
- sptl-1 (Serine palmitoyltransferase 1)
- copa-1 (Coatomer subunit alpha)
- sec-23 (Protein transport protein SEC23)
- wars-1 (Tryptophan--tRNA ligase, cytoplasmic)
- egl-10 (Regulator of G-protein signaling egl-10)
- unc-16 (JNK-interacting protein)
- tbc-17 (CRC domain-containing protein;Rab-GAP TBC domain-containing protein)
- gcy-28 (Receptor-type guanylate cyclase gcy-28)
- spl-3 (sphinganine-1-phosphate aldolase)
- elo-3 (Putative fatty acid elongase 3)
- pph-5 (Serine/threonine specific protein phosphatases domain-containing protein;Serine/threonine-protein phosphatase 5)
- tbc-14 (TBC1 domain family member 15)
- itr-1 (Inositol 1,4,5-trisphosphate receptor itr-1)
- cpl-1 (Cathepsin L-like)
- acly-1 (putative ATP-citrate synthase)
- eat-17 (Rab GTPase-activating protein eat-17)
- csq-1 (Calsequestrin)
- fat-6 (Delta(9)-fatty-acid desaturase fat-6)
- gba-1 (Putative glucosylceramidase 1)
